Gene set: A-549
Species: Homo sapiens
Database: Enrichr library DepMap WG CRISPR Screens Broad CellLines 2019
Set type: genes whose CRISPR knockout reduces the fitness of a cancer cell line
Resource: https://depmap.org/

Genes (305):
AAAS, ABCB10, ABCG1, ABHD17A, ABT1, ACACA, ACLY, ACOT12, ACTG1, ACTR3, ADAMTS7, ADAT3, AHCYL1, AKT2, AP1M1, AREL1, ARF1, ARHGAP11B, ARHGEF7, ARPC2, ASH2L, ATAD3A, ATG2A, ATP5F1A, ATP5MC1,
ATP5MG, ATP5PB, ATP5PF, ATP5PO, ATXN7L3, BCDIN3D, BEND3, BLTP2, BOLA2, BPNT1, C6orf15, C8orf33, CAPNS1, CARM1, CBLN1, CCDC144NL, CCDC25, CCDC43, CCNC, CCND3, CDCA3, CDK4, CEACAM6, CEBPB, CENPF,
CENPP, CENPU, CEP135, CEP152, CEP55, CEP68, CHCHD3, CHLSN, CIP2A, CLK2, COP1, COX18, COX19, CPAP, CRAMP1, CRK, CSDE1, CTU1, CYB5R4, CYFIP1, DACT3, DAXX, DCAF4, DCPS, DDA1,
DET1, DIDO1, DLG5, DNAJC19, DNMT1, DPH2, DPPA5, DYNLT1, E2F3, EGLN2, EIF3J, ELMO2, ELOVL1, ELP4, EPC1, EPC2, ERBB2, ERBB3, FASN, FBN3, FECH, FFAR2, FH, FOXA2, FOXL2,
GATAD2A, GGNBP2, GOLGA6B, GOLGA6L10, GOLGA6L6, GOLGA8M, GPATCH1, GPI, GPR179, GTF3C3, H1-4, H2AC14, H2AC18, H2BC10, H2BC15, H2BC18, HDAC4, HDAC7, HEATR3, HNF1B, HNRNPCL1, HOMER3, ILK, INTS12, IQGAP3,
IRX3, ITGAV, ITGB5, KCNG1, KIF18B, KIF20B, KIF2C, KLF10, KMT2B, KMT2D, KRAS, KRT6A, KRTAP10-9, KRTAP4-7, KRTAP5-9, KXD1, LARP1, LARP4, LGALS14, LIG1, LIG3, LIMS1, LSM10, LST1, LTB4R2,
MAFK, MALSU1, MAPRE1, MDM2, MDM4, MED25, MEX3A, MICOS13, MIMS1, MINDY2, MKI67, MLX, MOK, MPV17L2, MRM2, MRPL22, MRPL23, MRPL37, MRPL47, MRPL51, MRPL58, MRPS2, MRPS30, MSRB1, MTX2,
MZF1, NAGLU, NCOA4, NDUFB7, NFE2L2, NIPBL, NPIPA5, NPM3, NUFIP1, OBP2A, ODAD1, OPA1, OR1E2, OR2A1, OR3A3, OR4N2, OR7G2, OST4, OVCA2, P3H4, PARN, PCDHA4, PCED1B, PDCD6IP, PDE12,
PDS5A, PFDN4, PIAS1, PIGB, PIGO, PIGS, PIK3CA, PLGLB2, POLE3, POLQ, PPIAL4D, PPM1D, PPTC7, PRDX1, PRKCSH, PRODH, PRP4K, PRX, PSME3, PTAR1, PTCD1, RAC3, RAPGEF1, RARRES2, RBX1,
REXO2, RHOA, RHOF, RMND5A, RPL35A, RPUSD4, SACK1D, SAMD4A, SAMD4B, SCRT1, SDHAF1, SKAP1, SLBP, SLC25A28, SLC2A1, SLC30A9, SLC33A1, SLC35B2, SLC38A2, SLX9, SMG8, SMUG1, SPDYE1, SPTSSA, STT3A,
STT3B, SUCO, SUDS3, SYT15, TAPT1, TBP, TEAD4, TEKT2, TEPSIN, TFAP4, TMEM11, TMEM242, TNFRSF8, TOMM70, TPBGL, TRAF2, TRAF7, TRIM49C, TRIT1, TRMT61A, TSC22D2, TSR3, TSSK3, TSSK4, TUBA4A,
TUBB4A, TUBB4B, TULP1, TWF1, UBE2J2, UBE2S, UBE2Z, UCHL5, UQCC2, UQCR10, USE1, USP17L12, USP17L5, UXS1, VPS45, WDR54, WDR83OS, WWTR1, XRCC1, YME1L1, YPEL1, ZACN, ZBTB7A, ZDHHC7, ZFAND5,
ZNF133, ZNF324B, ZNF335, ZNF511, ZNF629
